Wolman Disease with Hypolipoproteinemia and Acanthocytosis
Homo sapiens, Rat Genome Database disease ontology annotations

Identifier: DOID:9004186
Parent terms: is a abetalipoproteinemia; is a hypolipoproteinemia; is a Wolman disease
Evidence codes: IAGP association of genotype and phenotype

Genes annotated directly (1):
- LIPA (lipase A, lysosomal acid type): IAGP from ClinVar PMID:11441129; IAGP from ClinVar PMID:22227072; IAGP from ClinVar PMID:25741868; 1 more
